# transport vesicle

Organism: Canis lupus familiaris
Source: Gene Ontology annotations
Aspect: cellular component
Evidence codes: IBA biological aspect of ancestor; IEA electronic annotation

Any of the vesicles of the constitutive secretory pathway, which carry cargo from the endoplasmic reticulum to the Golgi, between Golgi cisternae, from the Golgi to the ER (retrograde transport) or to destinations within or outside the cell.

Genes annotated directly (2):
- KCNQ1 (potassium voltage-gated channel subfamily Q member 1): is active in, IEA
- RAB11A (RAB11A, member RAS oncogene family): is active in, IBA

Genes annotated directly: is active in, IBA | located in, IEA (5):
NRSN1, AP1AR, CNST, ANKRD27, TMEM187

Genes annotated directly: located in, IEA (24):
AP1G2, APH1B, ATP13A2, ATP6V1A, BGN, BLOC1S3, BLOC1S5, C1QTNF5, CRISPLD2, EXOC3L1, EXOC4, FGFRL1, GALNT15, IL33, NRSN2, NTS, OVGP1, PCSK1, SSPN, SYT13, TMEM168, TSSK4, WFS1, YIPF3

Further genes annotated to more specific terms (241):
CLRN1 RAB12 SYNPR SLC30A3 PTPRS SYT12 RAB6A SNCA ATP6V1C1 CLTA SV2C PHLPP2 PHAF1 PICALM VMA21 MX1 RAB3A SEPTIN1 RAB27A RAB13 ANXA8L1 GPR151 AP1M2 SLC17A7 RNF112
RAB8A SEC23A SEC24A SYTL5 TMED7 SNAPIN TRIM9 RAB26 RPH3AL CADM1 STEAP2 RAB5C RAB3IP AP1S2 SYNGR4 COPS5 CTNNB1 SEC16A BDNF SEC31A STX2 MCTP1 SLC6A17 UNC13C SVOP
STX10 SAR1A TGOLN2 CLCN4 STX12 SPG21 PICK1 SYT10 LMAN2 TH NTF4 SEC16B FURIN SYTL2 SEC23IP AP1S1 STX1A ANXA11 SLC17A5 ITPR2 ANXA2 LOC119868747 SYPL1 CAV1 SEC31B
MCTP2 ATP2B1 SCAP ANXA3 SLC35D3 TPRG1L ATP7A NDEL1 A0A8I3N6N7 SYNGR2 SLC32A1 SV2A TOR1A SYTL1 SLC35G2 RAB5A GNAI2 UBE3A DBH VTI1B VAMP7 CLN3 SYTL4 GOPC ATP6V0C
TMEM230 AMPH UNC13A TAFA4 SYNDIG1 DNAJC5 PAM ATP6V0A1 MYH9 CDC50A SYP SYT7 VTI1A SLC17A8 ATP6AP2 ATP6V1G2 SYT2 AP4B1 AFTPH GRIN2A ECE2 ANXA4 CLTCL1 SNTB2 STX11
LOC489080 SLC35F1 SYN3 SORT1 LRRK2 SCAMP5 ROGDI SREBF1 IGF1 SYT3 SV2B SEC24C ATP6V1B2 LOC100686869 SNAP91 RAB11FIP5 ANXA1 OTOF SYNGR1 PPT1 ITPR1 SYTL3 ITPR3 A0A8I3N425 CPE
LAMP5 DTNBP1 ANXA13 CLTB CPLX3 SYNGR3 USO1 CLCN5 STX17 NGF ATM SEC23B ATP6V1G3 SYN1 UNC13B STX19 SYNRG LOC119866770 SYPL2 CLEC19A RAB3IL1 SLC18A2 ECE1 SPRED2 SCGN
SYN2 PDCD6 UNC13D SLC18A1 SORL1 KIF1A SCG3 SYT5 SREBF2 NKD2 NTF3 SLC30A8 MT-III ATP6V1G1 STX1B CLBA1 MX2 SYT6 LOC100687983 RAB7A DOC2A SEC13 SYT8 BIN1 ARF6
TMEM163 GOSR2 SLC17A6 AP2M1 SEMA4C ANXA7 RAB1A DNM1L LOC119868890 SAR1B SLC9B2 SYT1 KIF1B RAB10 SLC18B1 CLTC ATP6V1F STON1 NCSTN ANXA6 LAMP1 A0A8I3PF02 SYT11 BORCS5 STX7
SLC18A3 SCAMP1 A0A8I3RU45 RABAC1 GABRA2 LGI3 SLC30A5 A0A8I3MI36 RASSF9 PEF1 CLCN3 SYT4 PTPRN SEC24B RPH3A SEC24D

Identifier: GO:0030133
Synonyms: constitutive secretory pathway transport vesicle
Parent terms: is a cytoplasmic vesicle; part of endomembrane system
Child terms with annotated genes: trans-Golgi network transport vesicle (27); transport vesicle membrane (153); exocytic vesicle (169)
